# regulation of DNA repair

Organism: Aspergillus nidulans FGSC A4
Source: Gene Ontology annotations
Aspect: biological process
Evidence codes: IBA biological aspect of ancestor; IEA electronic annotation

Any process that modulates the frequency, rate or extent of DNA repair.

Genes annotated directly (3):
- ANIA_04563 (serine/threonine protein kinase ckiA): involved in, IBA
- ANIA_02188 (Stk19 family serine/threonine-protein kinase): involved in, IBA
- ANIA_05617 (ssDNA-dependent ATPase MGS1): involved in, IEA

Further genes annotated to more specific terms (4):
ANIA_00103, ANIA_03450, ANIA_07750, spt4

Identifier: GO:0006282
Parent terms: is a regulation of DNA metabolic process; is a regulation of cellular response to stress
Regulates: regulates DNA repair
Child terms with annotated genes: positive regulation of DNA repair (2); regulation of double-strand break repair (2); regulation of nucleotide-excision repair (1)
